# negative regulation of steroid biosynthetic process

Organism: Bos taurus
Source: Gene Ontology annotations
Aspect: biological process
Evidence codes: IEA electronic annotation

Any process that decreases the frequency, rate or extent of the chemical reactions and pathways resulting in the formation of steroids, compounds with a 1,2,cyclopentanoperhydrophenanthrene nucleus.

Genes annotated directly (2):
- BMP5 (bone morphogenetic protein 5): involved in, IEA
- WNT4 (Wnt family member 4): involved in, IEA

Further genes annotated to more specific terms (11):
APOE, DKK3, ERLIN1, ERLIN2, FANCD2OS, FGF19, INSIG1, MARCHF6, PROX1, SNAI1, SNAI2

Identifier: GO:0010894
Parent terms: is a negative regulation of steroid metabolic process; is a regulation of steroid biosynthetic process; is a negative regulation of lipid biosynthetic process
Regulates: negatively regulates steroid biosynthetic process
Child terms with annotated genes: negative regulation of vitamin D biosynthetic process (2); negative regulation of bile acid biosynthetic process (2); negative regulation of steroid hormone biosynthetic process (2); negative regulation of sterol biosynthetic process (5); negative regulation of androgen biosynthetic process (1); negative regulation of testosterone biosynthetic process (2)
